microRNA set: cellular stress response to acid chemical (GO:0097533)
Species: Mus musculus
Database: miEAA, GO Annotations indirect mature

microRNAs (22):
mmu-miR-329-3p, mmu-miR-499-5p, mmu-miR-20b-5p, mmu-miR-181a-5p, mmu-miR-106a-5p, mmu-miR-381-3p, mmu-miR-340-5p, mmu-miR-16-5p, mmu-miR-17-3p, mmu-miR-17-5p, mmu-miR-150-5p, mmu-miR-466i-3p, mmu-miR-146a-5p, mmu-miR-15a-5p, mmu-miR-29b-3p, mmu-miR-466f-3p, mmu-miR-93-5p, mmu-miR-539-3p, mmu-miR-20a-5p, mmu-miR-126a-3p, mmu-miR-30e-5p, mmu-miR-362-3p
